microRNA set: Fas Ligand (FasL) pathway and Stress induction of Heat Shock Proteins (HSP) regulation
Species: Homo sapiens
Database: miEAA, miRPathDB WikiPathways mature

microRNAs (37):
- hsa-let-7a-5p
- hsa-miR-139-5p
- hsa-miR-143-3p
- hsa-miR-145-5p
- hsa-miR-146a-5p
- hsa-miR-193b-3p
- hsa-miR-196b-5p
- hsa-miR-200b-3p
- hsa-miR-200c-3p
- hsa-miR-21-5p
- hsa-miR-216a-5p
- hsa-miR-216b-5p
- hsa-miR-221-3p
- hsa-miR-224-5p
- hsa-miR-2467-5p
- hsa-miR-2861
- hsa-miR-3188
- hsa-miR-33b-5p
- hsa-miR-34a-5p
- hsa-miR-3622a-5p
- hsa-miR-376c-3p
- hsa-miR-3975
- hsa-miR-429
- hsa-miR-4325
- hsa-miR-451a
- hsa-miR-452-5p
- hsa-miR-494-3p
- hsa-miR-6076
- hsa-miR-6797-3p
- hsa-miR-7-5p
- hsa-miR-708-5p
- hsa-miR-7855-5p
- hsa-miR-8057
- hsa-miR-888-5p
- hsa-miR-891b
- hsa-miR-892b
- hsa-miR-92a-1-5p
